Organism: Homo sapiens
Source: Harmonizome dataset GO Biological Process Annotations
Set type: biological process
Association: gene-biological process associations from curated gene annotations
Measurement: association by literature curation

Genes (11):
ADRA1A ANK3 KCNIP1 NOS1AP NPS RNF207 SCN5A SLC9A1 TAC1 TACR1 TNF

Set: positive regulation of action potential
Any process that activates or increases the frequency, rate or extent of action potential creation, propagation or termination. This typically occurs via modulation of the activity or expression of voltage-gated ion channels. (Gene Ontology, GO_0045760)
Link: http://amigo.geneontology.org/amigo/term/GO:0045760
